abnormal immunoglobulin level
Homo sapiens, Harmonizome dataset HPO Gene-Disease Associations

An abnormal deviation from normal levels of immunoglobulins in blood. (Human Phenotype Ontology, HP_0010701)

Link: http://compbio.charite.de/hpoweb/showterm?id=HP:0010701
Set type: phenotype
Association: gene-phenotype associations by mapping disease genes to disease phenotypes
Measurement: association by data aggregation

Genes (108):
- TCN2 (transcobalamin 2)
- CXCR4 (C-X-C motif chemokine receptor 4)
- MVK (mevalonate kinase)
- SP110 (SP110 nuclear body protein)
- ADA2 (adenosine deaminase 2)
- KRT1 (keratin 1)
- ZAP70 (zeta chain of T cell receptor associated protein kinase 70)
- ERMAP (erythroblast membrane associated protein (Scianna blood group))
- AICDA (activation induced cytidine deaminase)
- SETX (senataxin)
- LRBA (LPS responsive beige-like anchor protein)
- IGLL1 (immunoglobulin lambda like polypeptide 1)
- TYK2 (tyrosine kinase 2)
- CD40 (CD40 molecule)
- ICOS (inducible T cell costimulator)
- PIK3R1 (phosphoinositide-3-kinase regulatory subunit 1)
- CDSN (corneodesmosin)
- KLHDC8B (kelch domain containing 8B)
- FAS (Fas cell surface death receptor)
- FAT4 (FAT atypical cadherin 4)
- RAG1 (recombination activating 1)
- GTF2H5 (general transcription factor IIH subunit 5)
- CR2 (complement C3d receptor 2)
- WAS (WASP actin nucleation promoting factor)
- NBN (nibrin)
- IL2RG (interleukin 2 receptor subunit gamma)
- COL1A1 (collagen type I alpha 1 chain)
- SFTPA2 (surfactant protein A2)
- CFTR (CF transmembrane conductance regulator)
- JAK3 (Janus kinase 3)
- UNG (uracil DNA glycosylase)
- IKBKB (inhibitor of nuclear factor kappa B kinase subunit beta)
- COG6 (component of oligomeric golgi complex 6)
- BLM (BLM RecQ like helicase)
- IL21 (interleukin 21)
- CD19 (CD19 molecule)
- SH2D1A (SH2 domain containing 1A)
- CNBP (CCHC-type zinc finger nucleic acid binding protein)
- KRT9 (keratin 9)
- RAG2 (recombination activating 2)
- IGHM (immunoglobulin heavy constant mu)
- MAN2B1 (mannosidase alpha class 2B member 1)
- B2M (beta-2-microglobulin)
- DOCK8 (dedicator of cytokinesis 8)
- ITK (IL2 inducible T cell kinase)
- LRRC8A (leucine rich repeat containing 8 VRAC subunit A)
- STX1A (syntaxin 1A)
- SMARCAL1 (SNF2 related chromatin remodeling annealing helicase 1)
- TCF3 (transcription factor 3)
- AK2 (adenylate kinase 2)
- MYD88 (MYD88 innate immune signal transduction adaptor)
- NHEJ1 (non-homologous end joining factor 1)
- DCTN4 (dynactin subunit 4)
- PRKCD (protein kinase C delta)
- EPG5 (ectopic P-granules 5 autophagy tethering factor)
- GBA1 (glucosylceramidase beta 1)
- IKBKG (inhibitor of nuclear factor kappa B kinase regulatory subunit gamma)
- RFXANK (regulatory factor X associated ankyrin containing protein)
- CD79A (CD79a molecule)
- ADA (adenosine deaminase)
- CIITA (class II major histocompatibility complex transactivator)
- SLC46A1 (solute carrier family 46 member 1)
- CD40LG (CD40 ligand)
- VPS45 (vacuolar protein sorting 45 homolog)
- DCLRE1C (DNA cross-link repair 1C)
- CASP10 (caspase 10)
- LAMTOR2 (late endosomal/lysosomal adaptor, MAPK and MTOR activator 2)
- PSG1 (pregnancy specific beta-1-glycoprotein 1)
- CD81 (CD81 molecule)
- PLCG2 (phospholipase C gamma 2)
- PMM2 (phosphomannomutase 2)
- TGFB1 (transforming growth factor beta 1)
- ERCC3 (ERCC excision repair 3, TFIIH core complex helicase subunit)
- CAVIN1 (caveolae associated protein 1)
- STAT3 (signal transducer and activator of transcription 3)
- CARD11 (caspase recruitment domain family member 11)
- SCARB2 (scavenger receptor class B member 2)
- FASLG (Fas ligand)
- RFX5 (regulatory factor X5)
- XIAP (X-linked inhibitor of apoptosis)
- CD27 (CD27 molecule)
- RFXAP (regulatory factor X associated protein)
- BTK (Bruton tyrosine kinase)
- RMRP (RNA component of mitochondrial RNA processing endoribonuclease)
- RBM8A (RNA binding motif protein 8A)
- ERCC2 (ERCC excision repair 2, TFIIH core complex helicase subunit)
- CCBE1 (collagen and calcium binding EGF domains 1)
- IL2RA (interleukin 2 receptor subunit alpha)
- NFKB2 (nuclear factor kappa B subunit 2)
- SPINK5 (serine peptidase inhibitor Kazal type 5)
- ELANE (elastase, neutrophil expressed)
- RNF168 (ring finger protein 168)
- CD79B (CD79b molecule)
- BLNK (B cell linker)
- MOGS (mannosyl-oligosaccharide glucosidase)
- TNFRSF11A (TNF receptor superfamily member 11a)
- PSMB8 (proteasome 20S subunit beta 8)
- IFIH1 (interferon induced with helicase C domain 1)
- ATM (ATM serine/threonine kinase)
- PIK3CD (phosphatidylinositol-4,5-bisphosphate 3-kinase catalytic subunit delta)
- STING1 (stimulator of interferon response cGAMP interactor 1)
- TNFSF12 (TNF superfamily member 12)
- PSTPIP1 (proline-serine-threonine phosphatase interacting protein 1)
- TNFRSF13B (TNF receptor superfamily member 13B)
- TNFRSF13C (TNF receptor superfamily member 13C)
- ZBTB24 (zinc finger and BTB domain containing 24)
- MS4A1 (membrane spanning 4-domains A1)
- DNMT3B (DNA methyltransferase 3 beta)
